Organism: Homo sapiens
Source: Orphanet rare diseases and associated genes

Associated genes (4):
- PRKCSH (PRKCSH beta subunit of glucosidase II): disease-causing germline mutation(s), PMID:24886261
- ALG8 (ALG8 alpha-1,3-glucosyltransferase): disease-causing germline mutation(s), PMID:28375157
- LRP5 (LDL receptor related protein 5): disease-causing germline mutation(s), PMID:24706814
- SEC63 (SEC63 protein translocation regulator): disease-causing germline mutation(s), PMID:24886261

Disease: Isolated polycystic liver disease
Isolated polycystic liver disease (PCLD) is a genetic disorder characterized by the appearance of numerous cysts spread throughout the liver and that in most cases is described as autosomal dominant polycystic liver disease (ADPCLD).
Identifier: ORPHA:2924
Parent terms: is a Genetic biliary tract disease; is a Rare biliary tract disease; is a Rare disorder potentially indicated for liver transplant
